Organism: Homo sapiens
Source: CellMarker 2.0
Tissue: Undefined
Condition: Solid tumor

Marker genes (2):
- FAS (Fas cell surface death receptor): reported as CD95; review (PMID 30804938)
- IL-2Rβ: review (PMID 30804938)

Cell type: Stem memory T cell, Undefined, Solid tumor
Papers: CAR T Cells for Solid Tumors: New Strategies for Finding, Infiltrating, and Surviving in the Tumor Microenvironment. Frontiers in immunology 2019 (PMID 30804938)
